Organism: Homo sapiens
Source: TFLink, small-scale evidence

Targets (2):
- BCL2 (BCL2 apoptosis regulator): inferred by curator [TRRUST]; PMID 29087512, 16373708, 16609701
- ABCB1 (ATP binding cassette subfamily B member 1): inferred by curator [TRRUST]; PMID 29087512, 16373708

Transcription factor: POLR1H (RNA polymerase I subunit H)
